Organism: Drosophila melanogaster
Source: FlyEnrichr library GO Biological Process GeneRIF Predicted zscore
Set type: genes predicted for the term from their co-expression with genes already linked to it

Genes (60):
ttk, Dp1, Pi3K92E, Akt, pigs, Wnt5, LanB2, aop, Tollo, Snoo, C3G, LKRSDH, shn, Map205, Cdc42, mys, unc-5, mib1, robo1, LanB1, Tis11, puc, Dark, Vps13, AGO2,
kibra, Myd88, kst, Src42A, tsh, Csk, tara, alpha-Spec, pnt, InR, kuz, babo, Exo84, Pat1, sd, Vang, cora, Pvr, pnr, wgn, mew, SREBP, Notum, Kdm2, Pak3,
how, cher, l(2)gd1, Myo31DF, Itpr, Hipk, wts, Rac2, MTF-1, S6k

Gene set: regulation of innate immune response (GO:0045088)
